Phenotype: mushroom body output neuron 11
Species: Drosophila melanogaster
Database: FlyBase phenotype annotations (phenotypic class, or the anatomical structure affected)
Description: A GABAergic neuron whose cell body is located on the inferior neuropils (Tanaka et al., 2008; Aso et al., 2014). The cell body fiber runs posteriorly and bifurcates laterally and medially (Tanaka et al., 2008). The lateral branch arborizes in the lateral-most spur area of the gamma lobe (slice 1) and the core of the pedunculus (Tanaka et al., 2008), where it receives input from Kenyon cells (Aso et al., 2014). Its axon projects bilaterally to the alpha and beta lobes and contralaterally to the core of the pedunculus and, to a lesser extent, to the crepine. In the alpha lobe slice 3, its terminals are enriched in the surface layer. There is one neuron of this type in each hemisphere (Aso et al., 2014; Li et al., 2020). It receives input from the octopaminergic VPM3 and VPM4 neurons in the mushroom body gamma lobe slice 1 (Sayin et al., 2019). It synapses onto proximal parts of MBON01 and distal parts of MBON04 (Felsenberg et al., 2018). In the alpha lobe, it has feedforward connections onto MBON07 and MBON14 (Li et al., 2020). It is involved in food odor attraction (Sayin et al., 2019) and multiple stages of reward and punishment memory (Ichinose et al., 2021). It develops from the larval MBON-d1 (Truman et al., 2023).
Identifier: FBbt:00100246
Synonyms: MB-MVP2; MBON-11; MBON-gamma1pedc>alpha/beta; MBON11; mushroom body pedunculus-medial lobe and vertical lobe arborizing neuron 2
Parent terms: is a supraesophageal ganglion neuron; is a anterior ectoderm derivative; is a adult typical mushroom body output neuron; is a primary interneuron; is a adult GABAergic neuron; part of adult brain

Genes whose perturbation gives this phenotype (1):
- Fmr1 (Fragile X messenger ribonucleoprotein 1): Fmr1<Δ50M> (adult stage) PMID:25804740
